Gene set: Cerebral autosomal recessive arteriopathy-subcortical infarcts-leukoencephalopathy ORPHA:199354
Species: Homo sapiens
Database: Enrichr library Orphanet Augmented 2021
Set type: genes associated with a disease
Resource: http://www.orphadata.org/

Genes (101):
- AHNAK2 (AHNAK nucleoprotein 2)
- AMOTL2 (angiomotin like 2)
- ANGPTL2 (angiopoietin like 2)
- ANTXR1 (ANTXR cell adhesion molecule 1)
- APP (amyloid beta precursor protein)
- ARHGEF17 (Rho guanine nucleotide exchange factor 17)
- BACE1 (beta-secretase 1)
- BGN (biglycan)
- C1QTNF5 (C1q and TNF related 5)
- CALD1 (caldesmon 1)
- CAP2 (cyclase associated actin cytoskeleton regulatory protein 2)
- CAVIN1 (caveolae associated protein 1)
- CCN1 (cellular communication network factor 1)
- CCN2 (cellular communication network factor 2)
- CHST3 (carbohydrate sulfotransferase 3)
- COL12A1 (collagen type XII alpha 1 chain)
- COL16A1 (collagen type XVI alpha 1 chain)
- COL4A1 (collagen type IV alpha 1 chain)
- COL4A2 (collagen type IV alpha 2 chain)
- COL5A2 (collagen type V alpha 2 chain)
- COL6A1 (collagen type VI alpha 1 chain)
- CPE (carboxypeptidase E)
- CRYAB (crystallin alpha B)
- CSPG4 (chondroitin sulfate proteoglycan 4)
- DAB2IP (DAB2 interacting protein)
- DENND2B (DENN domain containing 2B)
- DKK3 (dickkopf Wnt signaling pathway inhibitor 3)
- DOCK1 (dedicator of cytokinesis 1)
- DPYSL3 (dihydropyrimidinase like 3)
- EDIL3 (EGF like and discoidin domains 3)
- EDNRA (endothelin receptor type A)
- EFEMP1 (EGF-like fibulin extracellular matrix protein 1)
- EGFR (epidermal growth factor receptor)
- FAM114A1 (family with sequence similarity 114 member A1)
- FAM20C (FAM20C golgi associated secretory pathway kinase)
- FBXL7 (F-box and leucine rich repeat protein 7)
- FERMT2 (FERM domain containing kindlin 2)
- FIBIN (fin bud initiation factor homolog)
- FKBP9 (FKBP prolyl isomerase 9)
- FN1 (fibronectin 1)
- FNDC4 (fibronectin type III domain containing 4)
- FSTL1 (follistatin like 1)
- GJA1 (gap junction protein alpha 1)
- GLI3 (GLI family zinc finger 3)
- GNG12 (G protein subunit gamma 12)
- GPC1 (glypican 1)
- HSPA12A (heat shock protein family A (Hsp70) member 12A)
- HSPB8 (heat shock protein family B (small) member 8)
- HTRA1 (HtrA serine peptidase 1)
- IGFBP5 (insulin like growth factor binding protein 5)
- ITGAV (integrin subunit alpha V)
- ITGB5 (integrin subunit beta 5)
- KIRREL1 (kirre like nephrin family adhesion molecule 1)
- LAMB2 (laminin subunit beta 2)
- LARP6 (La ribonucleoprotein 6, translational regulator)
- LHFPL6 (LHFPL tetraspan subfamily member 6)
- LIMCH1 (LIM and calponin homology domains 1)
- MMP2 (matrix metallopeptidase 2)
- MPDZ (multiple PDZ domain crumbs cell polarity complex component)
- NAV2 (neuron navigator 2)
- NTN4 (netrin 4)
- NUAK1 (NUAK family kinase 1)
- PALLD (palladin, cytoskeletal associated protein)
- PARVA (parvin alpha)
- PCDHGC3 (protocadherin gamma subfamily C, 3)
- PHLDB1 (pleckstrin homology like domain family B member 1)
- PLPP3 (phospholipid phosphatase 3)
- PLS3 (plastin 3)
- PLSCR4 (phospholipid scramblase 4)
- PMP22 (peripheral myelin protein 22)
- PPP1R3C (protein phosphatase 1 regulatory subunit 3C)
- PRICKLE2 (prickle planar cell polarity protein 2)
- PTPN21 (protein tyrosine phosphatase non-receptor type 21)
- PXDC1 (PX domain containing 1)
- RAPH1 (Ras association (RalGDS/AF-6) and pleckstrin homology domains 1)
- RND3 (Rho family GTPase 3)
- RTL8B (retrotransposon Gag like 8B)
- S100A16 (S100 calcium binding protein A16)
- SASH1 (SAM and SH3 domain containing 1)
- SCARA3 (scavenger receptor class A member 3)
- SCARB2 (scavenger receptor class B member 2)
- SDC3 (syndecan 3)
- SEPTIN10 (septin 10)
- SH3BP4 (SH3 domain binding protein 4)
- SH3PXD2B (SH3 and PX domains 2B)
- SMARCA1 (SNF2 related chromatin remodeling ATPase 1)
- SNAI2 (snail family transcriptional repressor 2)
- SNX7 (sorting nexin 7)
- SPOCK1 (SPARC (osteonectin), cwcv and kazal like domains proteoglycan 1)
- SRPX (sushi repeat containing protein X-linked)
- SRPX2 (sushi repeat containing protein X-linked 2)
- STARD13 (StAR related lipid transfer domain containing 13)
- SYDE1 (synapse defective Rho GTPase activating protein 1)
- TEAD1 (TEA domain transcription factor 1)
- THBS2 (thrombospondin 2)
- TIMP3 (TIMP metallopeptidase inhibitor 3)
- TMEM47 (transmembrane protein 47)
- TNS2 (tensin 2)
- WLS (Wnt ligand secretion mediator)
- WWTR1 (WW domain containing transcription regulator 1)
- YAP1 (Yes1 associated transcriptional regulator)
